Organism: Mus musculus
Source: Alliance of Genome Resources disease annotations
Evidence codes: IEA electronic annotation; TAS traceable author statement

Associated genes (1):
- Gcdh (glutaryl-Coenzyme A dehydrogenase): implicated, TAS (Gcdh<tm1Dmk>) PMID:11854167; TAS (Gcdh<tm1Dmk>) PMID:28545977 | implicated via orthology, IEA based on GCDH (Hsa)

Disease: glutaric acidemia I
An organic acidemia characterized by impaired lysine, hydroxylysine, and tryptophan metabolism, increased urinary excretion of glutaric acid, and accumulation of 3-hydroxyglutaric and glutaric acid, resulting in striatal injury and a severe dystonic dyskinetic movement disorder that has material basis in homozygous or compound heterozygous mutation in the GCDH gene on chromosome 19p13.
Identifier: DOID:0111254
Synonyms: GA1; GA I; glutaric academia type 1; glutaric acidemia 1; glutaric acidemia type 1; Glutaric Acidemia Type I
Parent terms: is a autosomal recessive disease; is a organic acidemia; is a Metabolic Brain Diseases; is a Glutaric Aciduria
